# Norovirus Hu/GII-4/CGMH09/2006/TW major viral capsid protein (gene: VP1)

Organism: Homo sapiens
Source: Enrichr library Virus-Host PPI P-HIPSTer 2020
Set type: human proteins that interact, or are predicted to interact, with a virus or viral protein
Resource: http://phipster.org/

Genes (55):
- AP2A1 (adaptor related protein complex 2 subunit alpha 1)
- APP (amyloid beta precursor protein)
- ARHGEF4 (Rho guanine nucleotide exchange factor 4)
- ATM (ATM serine/threonine kinase)
- B2M (beta-2-microglobulin)
- BRCA1 (BRCA1 DNA repair associated)
- CD8A (CD8 subunit alpha)
- CDK2 (cyclin dependent kinase 2)
- CSNK2A1 (casein kinase 2 alpha 1)
- CTNNB1 (catenin beta 1)
- EGFR (epidermal growth factor receptor)
- ENO1 (enolase 1)
- EP300 (EP300 lysine acetyltransferase)
- ERBB2 (erb-b2 receptor tyrosine kinase 2)
- ERBB3 (erb-b2 receptor tyrosine kinase 3)
- EZR (ezrin)
- FN1 (fibronectin 1)
- GRB2 (growth factor receptor bound protein 2)
- GRK2 (G protein-coupled receptor kinase 2)
- HLA-A (major histocompatibility complex, class I, A)
- HSPA5 (heat shock protein family A (Hsp70) member 5)
- ITGA4 (integrin subunit alpha 4)
- KIR3DS1 (killer cell immunoglobulin like receptor, three Ig domains and short cytoplasmic tail 1)
- LGALS1 (galectin 1)
- LILRB1 (leukocyte immunoglobulin like receptor B1)
- LILRB2 (leukocyte immunoglobulin like receptor B2)
- MSN (moesin)
- NFKB1 (nuclear factor kappa B subunit 1)
- NPM1 (nucleophosmin 1)
- PIK3R1 (phosphoinositide-3-kinase regulatory subunit 1)
- PSMB6 (proteasome 20S subunit beta 6)
- PSMB9 (proteasome 20S subunit beta 9)
- RELA (RELA proto-oncogene, NF-kB subunit)
- SFN (stratifin)
- SQSTM1 (sequestosome 1)
- SRC (SRC proto-oncogene, non-receptor tyrosine kinase)
- STAT1 (signal transducer and activator of transcription 1)
- STAT3 (signal transducer and activator of transcription 3)
- SUMO1 (small ubiquitin like modifier 1)
- SUMO2 (small ubiquitin like modifier 2)
- TARS1 (threonyl-tRNA synthetase 1)
- TERF1 (telomeric repeat binding factor 1)
- TERF2 (telomeric repeat binding factor 2)
- THBS1 (thrombospondin 1)
- TRIB3 (tribbles pseudokinase 3)
- TRIM21 (tripartite motif containing 21)
- UBC (ubiquitin C)
- UBD (ubiquitin like modifier D)
- VCAM1 (vascular cell adhesion molecule 1)
- YWHAB (tyrosine 3-monooxygenase/tryptophan 5-monooxygenase activation protein beta)
- YWHAE (tyrosine 3-monooxygenase/tryptophan 5-monooxygenase activation protein epsilon)
- YWHAG (tyrosine 3-monooxygenase/tryptophan 5-monooxygenase activation protein gamma)
- YWHAH (tyrosine 3-monooxygenase/tryptophan 5-monooxygenase activation protein eta)
- YWHAQ (tyrosine 3-monooxygenase/tryptophan 5-monooxygenase activation protein theta)
- YWHAZ (tyrosine 3-monooxygenase/tryptophan 5-monooxygenase activation protein zeta)
